Organism: Schizosaccharomyces pombe
Source: Gene Ontology annotations
Aspect: molecular function
Evidence codes: IDA direct assay

Shown not to apply (2):
- fap1 (L-pipecolate oxidase): enables, IDA PMID:16233628
- fap2 (L-saccharopine oxidase): enables, IDA PMID:16233628

GO term: fructosyl-amino acid oxidase activity
Catalysis of the reaction: fructosyl-amino acid + O2 = corresponding amino acid + glucosone + H2O2.
Identifier: GO:0051700
Synonyms: FAOD activity
Parent terms: is a oxidoreductase activity, acting on the CH-NH group of donors, oxygen as acceptor
